Abnormal Macrophage Morphology MP:0002446
Mus musculus, Enrichr library MGI Mammalian Phenotype Level 4 2024

Set type: genes associated with a phenotype
Resource: http://www.informatics.jax.org/

Genes (34):
- Ccr2 (C-C motif chemokine receptor 2)
- Agtrap (angiotensin II, type I receptor-associated protein)
- Psap (prosaposin)
- Hspa12a (heat shock protein family A (Hsp70) member 12A)
- Spic (Spi-C transcription factor (Spi-1/PU.1 related))
- Rb1 (RB transcriptional corepressor 1)
- Slc29a3 (solute carrier family 29 (nucleoside transporters), member 3)
- Sftpd (surfactant associated protein D)
- Bcs1l (BCS1 homolog, ubiquinol-cytochrome c reductase complex chaperone)
- Ido1 (indoleamine 2,3-dioxygenase 1)
- Hjv (hemojuvelin BMP co-receptor)
- Abcg1 (ATP binding cassette subfamily G member 1)
- Nup35 (nucleoporin 35)
- Arhgap15 (Rho GTPase activating protein 15)
- Smpdl3b (sphingomyelin phosphodiesterase, acid-like 3B)
- Galc (galactosylceramidase)
- Soat1 (sterol O-acyltransferase 1)
- Arsg (arylsulfatase G)
- Npc1 (NPC intracellular cholesterol transporter 1)
- Gba1 (glucosylceramidase beta 1)
- Pla2g15 (phospholipase A2, group XV)
- Trpm2 (transient receptor potential cation channel, subfamily M, member 2)
- Naglu (alpha-N-acetylglucosaminidase (Sanfilippo disease IIIB))
- Lif (leukemia inhibitory factor)
- Sgms2 (sphingomyelin synthase 2)
- Tspan9 (tetraspanin 9)
- Spp1 (secreted phosphoprotein 1)
- Prph2 (peripherin 2)
- Icam1 (intercellular adhesion molecule 1)
- Sumf1 (sulfatase modifying factor 1)
- Qprt (quinolinate phosphoribosyltransferase)
- Foxp3 (forkhead box P3)
- Chi3l1 (chitinase 3 like 1)
- Rel (Rel proto-oncogene, NFKB subunit)
